Organism: Gallus gallus
Source: Gene Ontology annotations
Aspect: biological process
Evidence codes: IEA electronic annotation; ISS sequence or structural similarity

Genes annotated directly (1):
- MYH9 (myosin, heavy chain 9, non-muscle): involved in, IEA; ISS

GO term: cortical granule exocytosis
The process of secretion by a cell that results in the release of intracellular molecules contained within a cortical granule by fusion of the vesicle with the plasma membrane of a cell. A cortical granule is a specialized secretory vesicle that is released during egg activation that changes the surface of the egg to prevent polyspermy.
Identifier: GO:0060471
Parent terms: is a calcium-ion regulated exocytosis; part of prevention of polyspermy
